GO term: homotypic cell-cell adhesion
Species: Canis lupus familiaris
Database: Gene Ontology annotations
Description: The attachment of a cell to a second cell of the identical type via adhesion molecules.
Identifier: GO:0034109
Parent terms: is a cell-cell adhesion
Child terms with annotated genes: platelet aggregation (21); cardiac muscle cell-cardiac muscle cell adhesion (5); intermicrovillar adhesion (2)
Aspect: biological process
Evidence codes: IBA biological aspect of ancestor; IEA electronic annotation; ISS sequence or structural similarity

Genes annotated directly (2):
- MIP (major intrinsic protein of lens fiber): involved in, ISS; IEA
- TJP2 (tight junction protein 2): involved in, IEA

Genes annotated directly: involved in, IBA; IEA (5):
CD99, A0A8I3S9C7, LOC119868795, XG, CXADR

Further genes annotated to more specific terms (28):
- ANGPTL6 (angiopoietin like 6)
- BLOC1S4 (biogenesis of lysosomal organelles complex 1 subunit 4)
- CDHR2 (cadherin related family member 2)
- CDHR5 (cadherin related family member 5)
- CTNNA3 (catenin alpha 3)
- DSC2 (desmocollin 2)
- DSG2 (desmoglein 2)
- DSP (desmoplakin)
- ENTPD1 (ectonucleoside triphosphate diphosphohydrolase 1)
- FERMT3 (FERM domain containing kindlin 3)
- FGA (fibrinogen alpha chain)
- FGB (fibrinogen beta chain)
- FGG (fibrinogen gamma chain)
- FGL1 (fibrinogen like 1)
- FGL2 (fibrinogen like 2)
- FIBP (FGF1 intracellular binding protein)
- GATA1 (GATA binding protein 1)
- ITGB3 (integrin subunit beta 3)
- P2RY12 (purinergic receptor P2Y12)
- PDGFRA (platelet derived growth factor receptor alpha)
- PEAR1 (platelet endothelial aggregation receptor 1)
- PKP2 (plakophilin 2)
- RAP2B (RAP2B, member of RAS oncogene family)
- SLC6A4 (solute carrier family 6 member 4)
- STXBP3 (syntaxin binding protein 3)
- TUBB1 (tubulin beta 1 class VI)
- TYRO3 (TYRO3 protein tyrosine kinase)
- UBASH3B (ubiquitin associated and SH3 domain containing B)
